Compound: COMPOUND 31 [PMID: 22902653]
Species: Homo sapiens
Database: DGIdb

Targets (4):
- TESK2 (testis associated actin remodelling kinase 2): inhibitor; GuideToPharmacology
- LIMK2 (LIM domain kinase 2): inhibitor; GuideToPharmacology
- TESK1 (testis associated actin remodelling kinase 1): inhibitor; GuideToPharmacology
- LIMK1 (LIM domain kinase 1): inhibitor; GuideToPharmacology
